Paenibacillus barcinonensis: curated Gene Ontology annotations
Source: UniProt-GOA
Evidence codes: IDA direct assay

endo-1,4-beta-xylanase activity (molecular function, GO:0031176)
- xyn11E (Endo-1,4-beta-xylanase Xyn11E): enables, IDA PMID:24549767

oligosaccharide reducing-end xylanase activity (molecular function, GO:0033951)
- rex8A (Reducing-end xylose-releasing exo-oligoxylanase Rex8A): enables, IDA PMID:27316951

protein folding chaperone (molecular function, GO:0044183)
- lppX (Chaperone protein LppX): enables, IDA PMID:24549767

protein folding (biological process, GO:0006457)
- lppX: involved in, IDA PMID:24549767

xylan catabolic process (biological process, GO:0045493)
- xyn11E: involved in, IDA PMID:24549767
- rex8A: involved in, IDA PMID:27316951
